Organism: Mus musculus
Source: Gene Ontology annotations
Aspect: biological process
Evidence codes: IBA biological aspect of ancestor; IEA electronic annotation; IMP mutant phenotype; ISO sequence orthology

Genes annotated directly (3):
- C1qtnf4 (C1q and tumor necrosis factor related protein 4): involved in, IBA; IEA; ISO
- Gfi1 (growth factor independent 1 transcription repressor): involved in, ISO
- Ripk1 (receptor (TNFRSF)-interacting serine-threonine kinase 1): involved in, IMP PMID:31827281; IEA; ISO

GO term: positive regulation of interleukin-6-mediated signaling pathway
Any process that increases the rate, frequency or extent of an interleukin-6-mediated signaling pathway.
Identifier: GO:0070105
Synonyms: positive regulation of IL-6-mediated signaling pathway; positive regulation of interleukin-6-mediated signalling pathway
Parent terms: is a positive regulation of cytokine-mediated signaling pathway; is a regulation of interleukin-6-mediated signaling pathway
Regulates: positively regulates interleukin-6-mediated signaling pathway
